Organism: Homo sapiens
Source: TransmiR v3, ChIP-seq

Level 1: binding at a predicted promoter (7):
- hsa-mir-12136
- hsa-mir-5087
- hsa-mir-3198-2
- hsa-mir-1284
- hsa-mir-10393
- hsa-mir-6077
- hsa-mir-3143

Level 2: binding at a promoter supported by high-throughput data (6):
- hsa-mir-4485
- hsa-mir-3912
- hsa-mir-612
- hsa-mir-1304
- hsa-mir-4666a
- hsa-mir-636

Transcription factor: SNAPC1 (small nuclear RNA activating complex polypeptide 1)
